Organism: Homo sapiens
Source: Probes & Drugs

Targets (4):
- AVPR1A (arginine vasopressin receptor 1A): biochemical pActivity 5.5; cellular pActivity 5.5
- AVPR2 (arginine vasopressin receptor 2): biochemical pActivity 4.43; cellular pActivity 4.43
- ALDH1A1 (aldehyde dehydrogenase 1 family member A1): biochemical pActivity 4.65
- OXTR (oxytocin receptor): antagonist; biochemical pActivity 8.8; cellular pActivity 8.03

Compound: L-371,257
